Organism: Homo sapiens
Source: miEAA, NPInter mature

microRNAs (3):
- hsa-miR-18b-5p
- hsa-miR-208b-3p
- hsa-miR-208a-3p

microRNA set: ZDHHC8P1
